microRNA set: RP11-259P15.4
Species: Homo sapiens
Database: miEAA, NPInter mature

microRNAs (1):
hsa-miR-670-5p
